# neuronal signal transduction

Organism: Macaca mulatta
Source: Gene Ontology annotations
Aspect: biological process
Evidence codes: IEA electronic annotation; ISS sequence or structural similarity

The process in which an activated neuronal cell receptor conveys information down a signaling pathway, resulting in a change in the function or state of a cell. This process may be intracellular or intercellular.

Genes annotated directly (3):
- MACO1 (macoilin 1): involved in, IEA; ISS
- PPAN (peter pan homolog): involved in, IEA
- RTN4R (reticulon 4 receptor): involved in, IEA

Identifier: GO:0023041
Parent terms: is a signal transduction
